GO term: sequence-specific mRNA binding
Species: Dictyostelium discoideum
Database: Gene Ontology annotations
Description: Binding to messenger RNA (mRNA) of a specific nucleotide composition or a specific sequence motif.
Identifier: GO:1990825
Parent terms: is a mRNA binding
Aspect: molecular function
Evidence codes: IBA biological aspect of ancestor

Genes annotated directly (1):
- erf1 (eukaryotic petide chain release factor subunit 1): enables, IBA
